# PMC5364060-NIHMS808256-supplement-supp table1.xlsx-LS Pathways Up - Genes-Myogenesis

Organism: Homo sapiens
Source: Enrichr library Rummagene signatures
Set type: gene sets mined from supplementary tables of open-access papers
Resource: https://rummagene.com/

Labelled up (63):
- MYL7 (myosin light chain 7)
- CTF1 (cardiotrophin 1)
- ACTN3 (actinin alpha 3)
- PSEN2 (presenilin 2)
- ACSL1 (acyl-CoA synthetase long chain family member 1)
- COL6A3 (collagen type VI alpha 3 chain)
- MYBPH (myosin binding protein H)
- FABP3 (fatty acid binding protein 3)
- PDLIM7 (PDZ and LIM domain 7)
- GNAO1 (G protein subunit alpha o1)
- SGCD (sarcoglycan delta)
- TNNC1 (troponin C1, slow skeletal and cardiac type)
- ATP2A1 (ATPase sarcoplasmic/endoplasmic reticulum Ca2+ transporting 1)
- SPEG (striated muscle enriched protein kinase)
- SIRT2 (sirtuin 2)
- MYH2 (myosin heavy chain 2)
- TAGLN (transgelin)
- COX7A1 (cytochrome c oxidase subunit 7A1)
- EPHB3 (EPH receptor B3)
- SLN (sarcolipin)
- IGF1 (insulin like growth factor 1)
- GPX3 (glutathione peroxidase 3)
- RYR1 (ryanodine receptor 1)
- MEF2C (myocyte enhancer factor 2C)
- SCD (stearoyl-CoA desaturase)
- CLU (clusterin)
- HBEGF (heparin binding EGF like growth factor)
- ADAM12 (ADAM metallopeptidase domain 12)
- SORBS1 (sorbin and SH3 domain containing 1)
- MYL4 (myosin light chain 4)
- SPHK1 (sphingosine kinase 1)
- KCNH1 (potassium voltage-gated channel subfamily H member 1)
- GJA5 (gap junction protein alpha 5)
- CD36 (CD36 molecule (CD36 blood group))
- MB (myoglobin)
- IFRD1 (interferon related developmental regulator 1)
- MYH8 (myosin heavy chain 8)
- CASQ2 (calsequestrin 2)
- LAMA2 (laminin subunit alpha 2)
- AGL (amylo-alpha-1,6-glucosidase and 4-alpha-glucanotransferase)
- MYH3 (myosin heavy chain 3)
- MYH1 (myosin heavy chain 1)
- ITGB5 (integrin subunit beta 5)
- MEF2D (myocyte enhancer factor 2D)
- MAPRE3 (microtubule associated protein RP/EB family member 3)
- MAPK12 (mitogen-activated protein kinase 12)
- NAV2 (neuron navigator 2)
- CDKN1A (cyclin dependent kinase inhibitor 1A)
- SPARC (secreted protein acidic and cysteine rich)
- LDB3 (LIM domain binding 3)
- GSN (gelsolin)
- MRAS (muscle RAS oncogene homolog)
- KLF5 (KLF transcription factor 5)
- SLC6A8 (solute carrier family 6 member 8)
- CAMK2B (calcium/calmodulin dependent protein kinase II beta)
- MYOG (myogenin)
- TNNI1 (troponin I1, slow skeletal type)
- CRAT (carnitine O-acetyltransferase)
- COL15A1 (collagen type XV alpha 1 chain)
- APOD (apolipoprotein D)
- DMD (dystrophin)
- COL1A1 (collagen type I alpha 1 chain)
- SMTN (smoothelin)

Study: PMC5364060
